Transcription factor: NR5A1 (nuclear receptor subfamily 5 group A member 1)
Species: Homo sapiens
Database: TransmiR v3, literature

Activated microRNAs (1):
- hsa-mir-145: OVCAR-3, ChIP; PMID 37598177
